# nuclear polyadenylation-dependent ncRNA catabolic process

Organism: Candida albicans SC5314
Source: Gene Ontology annotations
Aspect: biological process
Evidence codes: IEA electronic annotation

The chemical reactions and pathways occurring in the nucleus and resulting in the breakdown of a noncoding RNA (ncRNA) molecule, initiated by the enzymatic addition of a sequence of adenylyl residues (polyadenylation) at the 3' end the target ncRNA.

Genes annotated directly (2):
- CAALFM_C105360CA (non-canonical poly(A) polymerase): acts upstream of or within, IEA
- RRP6 (exosome nuclease subunit): acts upstream of or within, IEA

Identifier: GO:0071046
Parent terms: is a nuclear RNA surveillance
